Organism: Homo sapiens
Source: Harmonizome dataset GO Biological Process Annotations 2015
Set type: biological process

Genes (75):
GTF2H5, HMGN1, RFC4, POLR2A, PCNA, RPA2, POLR2I, POLR2E, CETN2, POLE, OGG1, USP7, NEIL1, TP53, CCNH, POLL, DCLRE1A, FANCC, SLC30A9, MNAT1, POLD2, DDB2, FAN1, ATXN3, GTF2H3,
ERCC4, POLE2, XAB2, MMS19, POLR2L, ERCC2, RFC2, POLD3, POLD1, RPA4, RAD23A, NEIL2, XPC, POLR2D, XPA, ERCC6, POLR2K, DDB1, CDK7, NEIL3, POLD4, POLR2H, GTF2H1, APEX1, ERCC3,
RPA3, POLR2B, SLX4, UVSSA, HUS1B, TCEA1, RFC5, POLR2F, POLR2C, ERCC5, BRCA2, ERCC8, ERCC1, RFC1, RPA1, SIRT1, RFC3, RAD23B, POLR2G, RBBP8, MRE11, GTF2H4, HUS1, LIG1, POLR2J

Gene list: nucleotide-excision repair
A DNA repair process in which a small region of the strand surrounding the damage is removed from the DNA helix as an oligonucleotide. The small gap left in the DNA helix is filled in by the sequential action of DNA polymerase and DNA ligase. Nucleotide excision repair recognizes a wide range of substrates, including damage caused by UV irradiation (pyrimidine dimers and 6-4 photoproducts) and chemicals (intrastrand cross-links and bulky adducts). (Gene Ontology, GO_0006289)
Link: http://amigo.geneontology.org/amigo/term/GO:0006289
